Compound: CORTICOSTERONE
Species: Homo sapiens
Database: DSigDB
Evidence: PubChem bioassay activity

Targets (4):
- AR (androgen receptor): Potency 0.1087 uM; Potency 0.1222 uM; Potency 0.1552 uM; Potency 0.2239 uM
- EIF4H (eukaryotic translation initiation factor 4H)
- NFE2L2 (NFE2 like bZIP transcription factor 2): Potency 0.4109 uM; Potency 1.2995 uM; Potency 6.5131 uM; Ratio Potency (uM) 68.7291 uM
- NR3C1 (nuclear receptor subfamily 3 group C member 1): Potency 0.0693 uM; Ratio Potency (uM) 0.0840024 uM; Potency 0.123 uM; Ratio Potency (uM) 0.138022 uM
